calcium:proton antiporter activity
Gallus gallus, Gene Ontology annotations

Enables the transfer of a solute or solutes from one side of a membrane to the other according to the reaction: Ca2+(in) + H+(out) = Ca2+(out) + H+(in).

Identifier: GO:0015369
Synonyms: calcium:hydrogen antiporter activity
Parent terms: is a calcium:monoatomic cation antiporter activity; is a metal cation:proton antiporter activity
Aspect: molecular function
Evidence codes: IBA biological aspect of ancestor; IEA electronic annotation; ISS sequence or structural similarity

Genes annotated directly (3):
- GHITM (growth hormone inducible transmembrane protein): enables, IEA
- LOC100859230 (putative cation exchanger C521.04c-like): enables, IBA; IEA
- LETM1 (leucine zipper and EF-hand containing transmembrane protein 1): enables, IBA; IEA; ISS
